Set: MicroRNAs in cardiomyocyte hypertrophy
Species: Homo sapiens
Database: Harmonizome dataset WikiPathways Pathways 2024
Link: https://www.wikipathways.org/pathways/WP1544.html
Set type: pathway
Association: protein-pathway associations from curated pathways
Measurement: association by literature curation

Genes (83):
AGT AKT1 AKT2 CALM1 CAMK2D CDK7 CDK9 CHUK CISH CTF1 CTNNB1 DVL1 EDN1 EGF EIF2B5 FGF2 FGFR2 FZD1 FZD2 GATA4 GSK3B HDAC4 HDAC5 HDAC7 HDAC9
IGF1 IGF1R IKBKB IKBKE IKBKG IL6ST LIF LRP5 LRP6 MAP2K1 MAP2K2 MAP2K3 MAP2K4 MAP2K5 MAP2K6 MAP2K7 MAP3K14 MAPK1 MAPK14 MAPK3 MAPK4 MAPK7 MAPK8 MTOR MYEF2
MYLK MYLK3 NFATC4 NFKB1 NPPA NPPB NRG1 PDPK1 PIK3CA PIK3CB PIK3CD PIK3CG PIK3R1 PIK3R2 PIK3R3 PLA2G2A PLCB2 PPP3CA PPP3CB PRKCB PRKG1 RAC1 RAF1 RCAN1 RHOA
ROCK1 ROCK2 STAT3 TAB1 TGFB1 TNF WNT3A WNT5A
